Organism: Bos taurus
Source: Gene Ontology annotations
Aspect: biological process
Evidence codes: IEA electronic annotation

Genes annotated directly (3):
- PNPT1 (polyribonucleotide nucleotidyltransferase 1): involved in, IEA
- GRSF1 (G-rich RNA sequence binding factor 1): involved in, IEA
- SUPV3L1 (Suv3 like RNA helicase): involved in, IEA

GO term: positive regulation of mitochondrial RNA catabolic process
Any process that activates or increases the frequency, rate or extent of the chemical reactions and pathways involving catabolism in the mitochondrion of RNA transcribed from the mitochondrial genome.
Identifier: GO:0000962
Parent terms: is a regulation of mitochondrial RNA catabolic process; is a positive regulation of catabolic process; is a positive regulation of RNA metabolic process
Regulates: positively regulates mitochondrial RNA catabolic process
